PS10
Homo sapiens, Probes & Drugs

Targets (5):
- HSP90AA1 (heat shock protein 90 alpha family class A member 1): biochemical pActivity 4.33
- PDK1 (pyruvate dehydrogenase kinase 1): biochemical pActivity 5.68
- PDK2 (pyruvate dehydrogenase kinase 2): biochemical pActivity 6.34; cellular pActivity 6.34
- PDK3 (pyruvate dehydrogenase kinase 3): biochemical pActivity 4.67
- PDK4 (pyruvate dehydrogenase kinase 4): biochemical pActivity 6.1
